GO term: DNA topological change
Species: Caenorhabditis elegans
Database: Gene Ontology annotations
Description: The process in which a transformation is induced in the topological structure of a double-stranded DNA helix, resulting in a change in linking number.
Identifier: GO:0006265
Parent terms: is a DNA metabolic process; is a DNA conformation change
Aspect: biological process
Evidence codes: IBA biological aspect of ancestor; IDA direct assay; IEA electronic annotation

Genes annotated directly (7):
- cin-4 (DNA topoisomerase-like protein cin-4): involved in, IEA
- morc-1 (ATPase morc-1): involved in, IDA PMID:31442422
- R05D3.12 (DNA topoisomerase 2;Putative DNA topoisomerase 2, mitochondrial): involved in, IEA
- top-1 (DNA topoisomerase 1): involved in, IEA; IBA
- top-2 (DNA topoisomerase 2 top-2): involved in, IEA
- top-3A (DNA topoisomerase 3): involved in, IDA PMID:10756204; IEA; IBA
- top-3B (DNA topoisomerase): involved in, IEA; IBA
